Set: collagen
Organism: Homo sapiens
Source: Harmonizome dataset Phosphosite Textmining Biological Term Annotations
Set type: biological term
Association: protein-biological term associations by occurrence of biological term in abstracts of publications describing phosphosite on protein
Measurement: association by text-mining

Genes (91):
- BCAR1 (BCAR1 scaffold protein, Cas family member)
- ATF4 (activating transcription factor 4)
- PDGFRA (platelet derived growth factor receptor alpha)
- TTYH2 (tweety family member 2)
- LCP2 (lymphocyte cytosolic protein 2)
- FYN (FYN proto-oncogene, Src family tyrosine kinase)
- SHC1 (SHC adaptor protein 1)
- HSPB1 (heat shock protein family B (small) member 1)
- MAPK3 (mitogen-activated protein kinase 3)
- CAV2 (caveolin 2)
- RACK1 (receptor for activated C kinase 1)
- LCP1 (lymphocyte cytosolic protein 1)
- RPS6 (ribosomal protein S6)
- CSF2RB (colony stimulating factor 2 receptor subunit beta)
- PRKAA1 (protein kinase AMP-activated catalytic subunit alpha 1)
- ITGB1 (integrin subunit beta 1)
- FOXO1 (forkhead box O1)
- RPS6KB1 (ribosomal protein S6 kinase B1)
- SRC (SRC proto-oncogene, non-receptor tyrosine kinase)
- PRH2 (proline rich protein HaeIII subfamily 2)
- SMAD1 (SMAD family member 1)
- SELP (selectin P)
- TSC2 (TSC complex subunit 2)
- VCL (vinculin)
- AKT1 (AKT serine/threonine kinase 1)
- MPIG6B (megakaryocyte and platelet inhibitory receptor G6b)
- COL17A1 (collagen type XVII alpha 1 chain)
- DDR1 (discoidin domain receptor tyrosine kinase 1)
- SMAD2 (SMAD family member 2)
- STAT1 (signal transducer and activator of transcription 1)
- PAK1 (p21 (RAC1) activated kinase 1)
- SOX9 (SRY-box transcription factor 9)
- SYK (spleen associated tyrosine kinase)
- PRKD1 (protein kinase D1)
- CIITA (class II major histocompatibility complex transactivator)
- PXN (paxillin)
- SLC23A2 (solute carrier family 23 member 2)
- KCNA3 (potassium voltage-gated channel subfamily A member 3)
- COL4A3 (collagen type IV alpha 3 chain)
- CD44 (CD44 molecule (IN blood group))
- DDR2 (discoidin domain receptor tyrosine kinase 2)
- MAPK14 (mitogen-activated protein kinase 14)
- PRKCE (protein kinase C epsilon)
- PLCG2 (phospholipase C gamma 2)
- EIF4EBP1 (eukaryotic translation initiation factor 4E binding protein 1)
- WAS (WASP actin nucleation promoting factor)
- SNAI1 (snail family transcriptional repressor 1)
- RET (ret proto-oncogene)
- LAT (linker for activation of T cells)
- PRKCD (protein kinase C delta)
- CDK1 (cyclin dependent kinase 1)
- RGS18 (regulator of G protein signaling 18)
- NACA (nascent polypeptide associated complex subunit alpha)
- LPXN (leupaxin)
- TNK2 (tyrosine kinase non receptor 2)
- PEAK1 (pseudopodium enriched atypical kinase 1)
- HSF1 (heat shock transcription factor 1)
- ITGB4 (integrin subunit beta 4)
- GP1BB (glycoprotein Ib platelet subunit beta)
- DAB1 (DAB adaptor protein 1)
- VIM (vimentin)
- NOS3 (nitric oxide synthase 3)
- VASP (vasodilator stimulated phosphoprotein)
- CTNNB1 (catenin beta 1)
- FLI1 (Fli-1 proto-oncogene, ETS transcription factor)
- JUN (Jun proto-oncogene, AP-1 transcription factor subunit)
- SMAD3 (SMAD family member 3)
- EZR (ezrin)
- NFE2L1 (NFE2 like bZIP transcription factor 1)
- MAPK1 (mitogen-activated protein kinase 1)
- ABL1 (ABL proto-oncogene 1, non-receptor tyrosine kinase)
- F11R (F11 receptor)
- PTPN11 (protein tyrosine phosphatase non-receptor type 11)
- JUND (JunD proto-oncogene, AP-1 transcription factor subunit)
- FSCN1 (fascin actin-bundling protein 1)
- PLCG1 (phospholipase C gamma 1)
- KDR (kinase insert domain receptor)
- EGFR (epidermal growth factor receptor)
- MMP14 (matrix metallopeptidase 14)
- MYH9 (myosin heavy chain 9)
- GSK3B (glycogen synthase kinase 3 beta)
- PRKCA (protein kinase C alpha)
- PRL (prolactin)
- LY6G6F (lymphocyte antigen 6 family member G6F)
- RUNX2 (RUNX family transcription factor 2)
- PTK2 (protein tyrosine kinase 2)
- GSK3A (glycogen synthase kinase 3 alpha)
- PTK2B (protein tyrosine kinase 2 beta)
- RB1 (RB transcriptional corepressor 1)
- MYL9 (myosin light chain 9)
- PLA2G4A (phospholipase A2 group IVA)
